Set: hypertension; precursor cell lymphoblastic leukemia-lymphoma
Species: Homo sapiens
Database: Harmonizome dataset GAD Gene-Disease Associations
Description: disease cluster belonging to disease group cardiovascular (Genetic Association Database)
Set type: disease
Association: gene-disease associations curated from genetic association studies
Measurement: genetic association by data aggregation from genome-wide association and other genetic association studies

Genes (7):
- ALPL (alkaline phosphatase, biomineralization associated)
- SLC12A3 (solute carrier family 12 member 3)
- BGLAP (bone gamma-carboxyglutamate protein)
- CNTNAP2 (contactin associated protein 2)
- CRHR1 (corticotropin releasing hormone receptor 1)
- APOB (apolipoprotein B)
- NTAN1 (N-terminal asparagine amidase)
